Neurogenic arthrogryposis multiplex congenita
Homo sapiens, Orphanet rare diseases and associated genes

A form of arthrogryposis multiplex congenita characterized by congenital immobility of the limbs with fixation of multiple joints and muscle wasting. This condition is secondary to neurogenic muscular atrophy.

Identifier: ORPHA:1143
Parent terms: is a Arthrogryposis multiplex congenita

Associated genes (3):
- COL25A1 (collagen type XXV alpha 1 chain): disease-causing germline mutation(s), PMID:35077597
- SCYL2 (SCY1 like pseudokinase 2): disease-causing germline mutation(s), PMID:31960134
- ERGIC1 (endoplasmic reticulum-golgi intermediate compartment 1): disease-causing germline mutation(s), PMID:28317099
